oligoasthenoteratozoospermia
Saccharomyces cerevisiae S288C, Alliance of Genome Resources disease annotations

A form of male infertility that is characterized by a combination of low number or oligozoospermia, poor motility or asthenozoospermia, and abnormal shape or teratozoospermia of sperms. OAT is the most common cause of male subfertility.

Identifier: DOID:0070311
Synonyms: OAT; oligoasthenoteratospermia; oligoasthenoteratozoospermias
Parent terms: is a oligospermia; is a Asthenozoospermia; is a Teratozoospermia
Evidence codes: IEA electronic annotation

Associated genes (1):
- PPH3 (phosphoprotein phosphatase PP4 catalytic subunit PPH3): implicated via orthology, IEA based on Ppp4c (Mmu)
